GO term: epsilon DNA polymerase complex
Species: Schizosaccharomyces pombe
Database: Gene Ontology annotations
Description: A heterotetrameric DNA polymerase complex that catalyzes processive DNA synthesis in the absence of PCNA, but is further stimulated in the presence of PCNA. The complex contains a large catalytic subunit and three small subunits, and is best characterized in Saccharomyces, in which the subunits are named Pol2p, Dpb2p, Dpb3p, and Dpb4p. Some evidence suggests that DNA polymerase epsilon is the leading strand polymerase; it is also involved in nucleotide-excision repair and mismatch repair.
Identifier: GO:0008622
Synonyms: DNA polymerase epsilon complex
Parent terms: is a DNA polymerase complex; is a nuclear protein-containing complex; part of nuclear chromosome
Aspect: cellular component
Evidence codes: IBA biological aspect of ancestor; IEA electronic annotation; IPI physical interaction; ISO sequence orthology; NAS non-traceable author statement

Genes annotated directly (4):
- dpb3 (DNA polymerase epsilon Dpb3): part of, IPI with cdc20 PMID:29109278; IPI with dpb4 PMID:29109278; NAS PMID:9605404
- dpb2 (DNA polymerase epsilon catalytic subunit B Dpb2): part of, NAS PMID:9605404; IEA; ISO; IBA
- dpb4 (DNA polymerase epsilon subunit Dpb4): part of, IPI with dpb2 PMID:15388803; NAS PMID:9605404; IBA
- cdc20 (DNA polymerase epsilon catalytic subunit Cdc20): part of, NAS PMID:9605404; IEA; ISO; IBA
